# GPI mannosyltransferase activity

Organism: Canis lupus familiaris
Source: Gene Ontology annotations
Aspect: molecular function
Evidence codes: IEA electronic annotation

Catalysis of the transfer of an alpha-D-mannosyl residue from dolichol-P-mannose to GlcN-acyl-PI bearing 0-3 mannoses during formation of the GPI precursor.

Genes annotated directly (2):
- PIGM (phosphatidylinositol glycan anchor biosynthesis class M): enables, IEA
- PIGV (phosphatidylinositol glycan anchor biosynthesis class V): enables, IEA

Further genes annotated to more specific terms (1):
- PIGB (phosphatidylinositol glycan anchor biosynthesis class B)

Identifier: GO:0004376
Synonyms: glycolipid mannosyl transferase activity
Parent terms: is a mannosyltransferase activity
Child terms with annotated genes: dol-P-Man:Man(1)GlcN-acyl-PI alpha-1,6-mannosyltransferase activity (1); dol-P-Man:Man(2)GlcN-acyl-PI alpha-1,2-mannosyltransferase activity (1); dol-P-Man:GlcN-acyl-PI alpha-1,4-mannosyltransferase activity (1)
